# unspecified (part 7 of 13)

Organism: Danio rerio
Source: Alliance of Genome Resources curated wild-type expression
Aspect: zebrafish anatomy

Annotation with this anatomy term indicates that a structure was not specified by the author.

Genes expressed here, continued:
- pias4b: (Blastula:128-cell, RNA in situ); (Cleavage:16-cell, RNA in situ); 32 more
- atp5mg: (Pharyngula:Prim-15, RNA in situ); (Segmentation:1-4 somites, RNA in situ); 32 more
- nup93: (Gastrula:Bud, RNA in situ); (Gastrula:Shield, RNA in situ); 32 more
- dgcr8: (Cleavage:64-cell, RT-PCR) PMID:22722342; (Gastrula:Shield, RT-PCR) PMID:22722342; 2 more
- hdac10: (Cleavage:16-cell, RNA in situ); (Segmentation:14-19 somites, RNA in situ); 32 more
- bahcc1b: (Gastrula:Shield, RNA in situ); (Segmentation:20-25 somites, RNA in situ); 32 more
- mpped2 (metallophosphoesterase domain containing 2b): (Gastrula:90%-epiboly, RNA in situ); (Gastrula:50%-epiboly, RNA in situ); 6 more
- aldob: (Adult, RT-PCR) PMID:12486526
- eif3c: (Segmentation:5-9 somites, RNA in situ); (Blastula:512-cell, RNA in situ); 32 more
- im:7142500: (Segmentation:5-9 somites, RNA in situ); (Blastula:128-cell, RNA in situ); 32 more
- mus81: (Gastrula:Shield, RNA in situ); (Pharyngula:Prim-15, RNA in situ); 32 more
- abcf2b: (Gastrula:Shield, RNA in situ); (Blastula:High, RNA in situ); 32 more
- cryba2b: (Adult, mass spec) PMID:18449354
- cep70: (Adult, immunohistochemistry) PMID:19254375
- im:7138577: (Gastrula:Bud, RNA in situ); (Cleavage:8-cell, RNA in situ); 32 more
- sec61a1a: (Cleavage:2-cell, RNA in situ); (Gastrula:Shield, RNA in situ); 2 more
- atat1: (Segmentation:5-9 somites, RNA in situ); (Pharyngula:Prim-25, RNA in situ); 32 more
- timmdc1: (Blastula:Oblong, RNA in situ); (Blastula:256-cell, RNA in situ); 32 more
- polr2g: (Hatching:Long-pec, RNA in situ); (Cleavage:32-cell, RNA in situ); 32 more
- rpl7l1 (ribosomal protein L7-like 1): (Gastrula:50%-epiboly, RNA in situ); (Gastrula:75%-epiboly, RNA in situ); 4 more
- mad2l1: (Gastrula:Germ-ring, RNA in situ); (Gastrula:Bud, RNA in situ); 4 more
- rbm17: (Hatching:Long-pec, RNA in situ); (Segmentation:1-4 somites, RNA in situ); 32 more
- nf2b: (Hatching:Long-pec, RNA in situ); (Blastula:1k-cell, RNA in situ); 32 more
- id:ibd5160: (Gastrula:Bud, RNA in situ); (Gastrula:Shield, RNA in situ)
- spop: (Hatching:Long-pec, RNA in situ); (Segmentation:1-4 somites, RNA in situ); 32 more
- efna5b: (Pharyngula:Prim-5, RNA in situ) PMID:10357940; (Pharyngula:Prim-5, RNA in situ) PMID:12204249; 3 more
- septin7a: (Blastula:256-cell, RNA in situ); (Segmentation:14-19 somites, RNA in situ); 32 more
- crx (cone-rod homeobox): (Adult, northern) PMID:11157887; (Segmentation:14-19 somites, RNA in situ) PMID:11157887; 6 more
- erbb3b: (Pharyngula:Prim-25, RNA in situ) PMID:21596016
- znf503: (Segmentation:1-4 somites, RNA in situ) PMID:15042707; (Segmentation:1-4 somites, RNA in situ) PMID:14709556; 21 more
- sb:cb338: (Segmentation:14-19 somites, RNA in situ); (Segmentation:10-13 somites, RNA in situ); 8 more
- hmox1a: (Hatching:Long-pec, RNA in situ) PMID:26150473; (Pharyngula:Prim-25, RNA in situ) PMID:15650063
- mapk14a: (Pharyngula:High-pec, RNA in situ); (Blastula:High, RNA in situ); 44 more
- snrpb2: (Blastula:Oblong, RNA in situ); (Blastula:High, RNA in situ); 32 more
- cry3a: (Adult, northern) PMID:10971654
- nr2f1a: (Segmentation:5-9 somites, RNA in situ) PMID:8467797; (Segmentation:26+ somites, RNA in situ) PMID:8467797; 4 more
- usf1: (Pharyngula:Prim-25, RNA in situ); (Gastrula:50%-epiboly, RNA in situ); 32 more
- pkdc (protein kinase-like domain containing): (Pharyngula:Prim-15, RNA in situ); (Blastula:High, RNA in situ); 32 more
- ambra1b: (Cleavage:2-cell, RNA in situ); (Segmentation:14-19 somites, RNA in situ); 32 more
- arpc5b: (Blastula:Sphere, RNA in situ); (Blastula:High, RNA in situ); 32 more
- dbt: (Cleavage:16-cell, RNA in situ); (Gastrula:Germ-ring, RNA in situ); 32 more
- rgma: (Pharyngula:Prim-5, northern) PMID:14985445; (Pharyngula:Prim-25, northern) PMID:14985445; 6 more
- elocb (elongin C paralog b): (Cleavage:2-cell, RNA in situ); (Cleavage:4-cell, RNA in situ); 32 more
- rad54l: (Segmentation:14-19 somites, RNA in situ); (Segmentation:5-9 somites, RNA in situ); 32 more
- txndc12: (Cleavage:16-cell, RNA in situ); (Cleavage:4-cell, RNA in situ); 32 more
- zgpat: (Gastrula:75%-epiboly, RNA in situ); (Blastula:Dome, RNA in situ); 32 more
- paf1: (Segmentation:14-19 somites, RNA in situ); (Blastula:256-cell, RNA in situ); 32 more
- erp44: (Pharyngula:Prim-25, RNA in situ); (Blastula:Sphere, RNA in situ); 32 more
- sh3bp5la: (Gastrula:Germ-ring, RNA in situ); (Pharyngula:Prim-5, RNA in situ); 14 more
- gigyf2: (Hatching:Long-pec, RNA in situ); (Gastrula:Germ-ring, RNA in situ); 32 more
- pik3r4: (Gastrula:Shield, RNA in situ); (Blastula:30%-epiboly, RNA in situ); 32 more
- atp6v1g1: (Larval:Day 5, RNA in situ)
- plcg1: (Pharyngula:Prim-5, RNA in situ) PMID:12782653
- metrn (meteorin, glial cell differentiation regulator): (Segmentation:20-25 somites, RNA in situ); (Pharyngula:Prim-5, RNA in situ); 4 more
- si:dkey-85k7.7: (Segmentation:5-9 somites, RNA in situ); (Gastrula:Germ-ring, RNA in situ); 7 more
- rxrba: (Gastrula:Germ-ring, RNA in situ); (Gastrula:75%-epiboly, northern) PMID:7565671; 38 more
- slit1b (slit homolog 1b (Drosophila)): (Cleavage:16-cell, RNA in situ) PMID:14579375; (Segmentation:14-19 somites, RNA in situ) PMID:14579375; 6 more
- id2a: (Blastula:128-cell, RT-PCR) PMID:16252281; (Blastula:Dome, RT-PCR) PMID:16252281; 5 more
- pds5a: (Cleavage:32-cell, RNA in situ); (Blastula:1k-cell, RNA in situ); 32 more
- six5: (Pharyngula:Prim-5, RNA in situ) PMID:11044620; (Gastrula:75%-epiboly, cDNA clone) PMID:11044620; 1 more
- celf1: (Cleavage:2-cell, western) PMID:16168720; (Segmentation:5-9 somites, western) PMID:16168720; 10 more
- sb:cb311: (Pharyngula:High-pec, RNA in situ); (Hatching:Long-pec, RNA in situ)
- dnaja1: (Gastrula:90%-epiboly, RNA in situ); (Cleavage:2-cell, RNA in situ); 32 more
- exosc7: (Zygote:1-cell, RNA in situ); (Blastula:Oblong, RNA in situ); 32 more
- ubtf: (Blastula:512-cell, RNA in situ); (Gastrula:Germ-ring, RNA in situ); 32 more
- pitpnc1b (phosphatidylinositol transfer protein cytoplasmic 1b): (Larval:Day 5, RNA in situ)
- eif5a2: (Cleavage:16-cell, RNA in situ); (Segmentation:20-25 somites, RNA in situ); 32 more
- ppp1r7: (Cleavage:32-cell, RNA in situ); (Blastula:Dome, RNA in situ); 32 more
- shha (sonic hedgehog signaling molecule a): (Segmentation:5-9 somites, RNA in situ) PMID:11397013; (Segmentation:5-9 somites, RNA in situ) PMID:15084459; 47 more
- dnajc24: (Cleavage:2-cell, RNA in situ); (Pharyngula:Prim-25, RNA in situ); 32 more
- smarcal1: (Segmentation:14-19 somites, RNA in situ); (Segmentation:26+ somites, RNA in situ); 32 more
- ash2l (ash2 like, histone lysine methyltransferase complex subunit): (Cleavage:4-cell, RNA in situ); (Blastula:512-cell, RNA in situ); 32 more
- cxcl12b: (Blastula:128-cell, RT-PCR) PMID:17517144; (Segmentation:14-19 somites, RNA in situ) PMID:16129396; 31 more
- msx2b: (Segmentation:14-19 somites, RNA in situ); (Segmentation:10-13 somites, RNA in situ); 2 more
- g2e3: (Gastrula:90%-epiboly, RNA in situ); (Gastrula:Shield, RNA in situ); 4 more
- ndor1: (Blastula:512-cell, RNA in situ); (Cleavage:64-cell, RNA in situ); 32 more
- hsp90ab1: (Cleavage:64-cell, RNA in situ); (Gastrula:Bud, RNA in situ); 22 more
- im:7138882: (Gastrula:Germ-ring, RNA in situ); (Gastrula:Shield, RNA in situ); 4 more
- dlx4a: (Larval:Day 4, RNA in situ) PMID:16534783; (Larval:Day 6, RNA in situ) PMID:16534783; 2 more
- ptpn2a: (Cleavage:16-cell, RNA in situ); (Cleavage:4-cell, RNA in situ); 32 more
- snap29: (Segmentation:20-25 somites, RNA in situ); (Gastrula:Shield, RNA in situ); 32 more
- socs6b: (Gastrula:Germ-ring, RNA in situ); (Blastula:Oblong, RNA in situ); 32 more
- zgc:109889: (Segmentation:5-9 somites, RNA in situ); (Segmentation:1-4 somites, RNA in situ); 1 more
- marchf8: (Segmentation:1-4 somites, RNA in situ) PMID:24752240; (Gastrula:Bud, RNA in situ) PMID:24752240; 3 more
- syncrip (synaptotagmin binding, cytoplasmic RNA interacting protein): (Hatching:Pec-fin, RNA in situ); (Cleavage:32-cell, RNA in situ); 32 more
- faxdc2: (Larval:Day 5, RNA in situ)
- pold1: (Gastrula:Shield, RNA in situ); (Gastrula:Germ-ring, RNA in situ); 7 more
- med18: (Pharyngula:Prim-5, RNA in situ); (Gastrula:Germ-ring, RNA in situ); 32 more
- rab7a: (Hatching:Long-pec, RNA in situ); (Pharyngula:High-pec, RNA in situ)
- dctn2: (Segmentation:26+ somites, RNA in situ); (Segmentation:20-25 somites, RNA in situ); 32 more
- mrps23: (Blastula:Oblong, RNA in situ); (Gastrula:75%-epiboly, RNA in situ); 32 more
- fkbp4: (Blastula:High, RNA in situ); (Cleavage:32-cell, RNA in situ); 32 more
- glcci1a: (Pharyngula:Prim-15, RNA in situ); (Segmentation:10-13 somites, RNA in situ) PMID:15621534; 3 more
- tmie: (Pharyngula:Prim-25, RNA in situ) PMID:18330929; (Hatching:Long-pec, RNA in situ) PMID:18330929; 1 more
- im:7150871: (Segmentation:14-19 somites, RNA in situ); (Blastula:1k-cell, RNA in situ); 32 more
- exoc2: (Blastula:Oblong, RNA in situ); (Segmentation:5-9 somites, RNA in situ); 32 more
- opn1mw2: (Blastula:1k-cell, RNA in situ); (Cleavage:64-cell, RNA in situ); 32 more
- chaf1b: (Cleavage:32-cell, RNA in situ); (Blastula:High, RNA in situ); 32 more
- smarce1: (Blastula:30%-epiboly, RNA in situ); (Cleavage:8-cell, RNA in situ); 32 more
- vps26b: (Hatching:Long-pec, RNA in situ); (Blastula:256-cell, RNA in situ); 32 more
- yeats4: (Hatching:Pec-fin, RNA in situ); (Cleavage:16-cell, RNA in situ); 32 more
- bambia: (Pharyngula:Prim-5, northern) PMID:11064421; (Cleavage:2-cell, northern) PMID:11064421; 9 more
- btg2: (Gastrula:75%-epiboly, RNA in situ) PMID:11404086; (Gastrula:Bud, RNA in situ) PMID:11404086; 8 more
- lsg1: (Pharyngula:High-pec, RNA in situ); (Hatching:Long-pec, RNA in situ); 6 more
- rpl13: (Segmentation:20-25 somites, RNA in situ); (Pharyngula:Prim-25, RNA in situ); 32 more
- prodha (proline dehydrogenase (oxidase) 1a): (Zygote:1-cell, RNA in situ); (Cleavage:4-cell, RNA in situ); 32 more
- usp10: (Hatching:Long-pec, RNA in situ); (Segmentation:1-4 somites, RNA in situ); 32 more
- atp6v1b2a: (Cleavage:4-cell, RT-PCR) PMID:15188441; (Segmentation:5-9 somites, RT-PCR) PMID:15188441; 16 more
- mrpl23: (Gastrula:Shield, RNA in situ); (Pharyngula:Prim-25, RNA in situ); 32 more
- her7: (Gastrula:90%-epiboly, RNA in situ) PMID:12900444; (Gastrula:90%-epiboly, RNA in situ) PMID:12050140; 16 more
- rftn2: (Gastrula:Germ-ring, RNA in situ); (Cleavage:16-cell, RNA in situ); 32 more
- ywhaba: (Blastula:512-cell, RNA in situ); (Segmentation:26+ somites, RNA in situ); 32 more
- akap12b: (Gastrula:Germ-ring, RT-PCR) PMID:17575056; (Segmentation:20-25 somites, RT-PCR) PMID:17575056; 16 more
- si:dkey-56m19.5: (Gastrula:Germ-ring, RNA in situ); (Blastula:30%-epiboly, RNA in situ); 6 more
- gab1: (Blastula:256-cell, RNA in situ); (Hatching:Long-pec, RNA in situ); 32 more
- tbcb (tubulin folding cofactor B): (Zygote:1-cell, RNA in situ); (Gastrula:Germ-ring, RNA in situ); 32 more
- wu:fb80a07: (Gastrula:Shield, RNA in situ); (Cleavage:2-cell, RNA in situ); 3 more
- acad9: (Gastrula:90%-epiboly, RNA in situ); (Gastrula:Germ-ring, RNA in situ); 32 more
- anxa4: (Pharyngula:Prim-5, RNA in situ) PMID:12799347; (Blastula:1k-cell, RNA in situ) PMID:12799347; 2 more
- pknox2: (Segmentation:14-19 somites, RNA in situ); (Gastrula:Shield, RNA in situ)
- snapc1a: (Gastrula:Germ-ring, RNA in situ); (Gastrula:75%-epiboly, RNA in situ); 32 more
- slc30a4: (Segmentation:14-19 somites, RNA in situ); (Zygote:1-cell, RNA in situ); 32 more
- adarb1b: (Segmentation:5-9 somites, RNA in situ)
- hoxb1b: (Gastrula:90%-epiboly, RNA in situ) PMID:11307172; (Gastrula:90%-epiboly, RNA in situ) PMID:12183385; 17 more
- ppp2r1ba: (Blastula:256-cell, RNA in situ); (Cleavage:2-cell, RNA in situ); 32 more
- im:7152745: (Gastrula:Germ-ring, RNA in situ); (Gastrula:Shield, RNA in situ); 32 more
- slc6a3: (Hatching:Pec-fin, RNA in situ) PMID:11231083; (Larval:Day 4, RNA in situ) PMID:11231083; 6 more
- gna15.1 (G protein subunit alpha 15, tandem duplicate 1): (Segmentation:5-9 somites, RNA in situ); (Segmentation:14-19 somites, RNA in situ); 2 more
- anxa11b: (Larval:Protruding-mouth, RNA in situ) PMID:12799347; (Pharyngula:Prim-5, RNA in situ) PMID:12799347
- slc71a1-2: (Hatching:Long-pec, RNA in situ); (Cleavage:4-cell, RNA in situ); 32 more
- xdh: (Cleavage:64-cell, RNA in situ); (Segmentation:5-9 somites, RNA in situ); 32 more
- im:6899605: (Gastrula:Shield, RNA in situ); (Blastula:128-cell, RNA in situ); 32 more
- slc10a7: (Pharyngula:Prim-5, RNA in situ); (Cleavage:8-cell, RNA in situ); 32 more
- dhrs12la: (Larval:Day 4, RNA in situ) PMID:14966869; (Adult, western) PMID:14966869; 2 more
- im:7154883: (Segmentation:1-4 somites, RNA in situ); (Blastula:256-cell, RNA in situ); 32 more
- ppp2cab (protein phosphatase 2 catalytic subunit alpha b): (Gastrula:Bud, RNA in situ); (Pharyngula:High-pec, RNA in situ); 32 more
- mfsd6l: (Blastula:128-cell, RNA in situ); (Segmentation:14-19 somites, RNA in situ); 32 more
- ywhaqa: (Cleavage:2-cell, RNA in situ); (Hatching:Pec-fin, RNA in situ); 32 more
- nup35 (nucleoporin 35): (Segmentation:26+ somites, RNA in situ); (Cleavage:8-cell, RNA in situ); 32 more
- rhov: (Gastrula:Shield, RNA in situ); (Gastrula:90%-epiboly, RNA in situ); 4 more
- sdad1: (Pharyngula:Prim-5, RNA in situ) PMID:15256591
- jmjd6: (Pharyngula:Prim-25, RNA in situ); (Gastrula:Bud, RNA in situ); 32 more
- sp4: (Segmentation:26+ somites, RNA in situ); (Gastrula:75%-epiboly, RNA in situ); 32 more
- rrp1 (ribosomal RNA processing 1): (Gastrula:Germ-ring, RNA in situ); (Segmentation:10-13 somites, RNA in situ); 7 more
- tomm40: (Cleavage:64-cell, RNA in situ); (Blastula:Sphere, RNA in situ); 32 more
- sod3a (superoxide dismutase 3, extracellular a): (Blastula:Sphere, RNA in situ); (Hatching:Long-pec, RNA in situ); 32 more
- nort: (Gastrula:Shield, RNA in situ) PMID:17085079
- nup85: (Zygote:1-cell, RNA in situ); (Segmentation:10-13 somites, RNA in situ); 32 more
- qkia: (Gastrula:90%-epiboly, RNA in situ); (Gastrula:Bud, RNA in situ); 4 more
- cdh23: (Larval:Day 5, RNA in situ) PMID:15057246; (Larval:Day 4, immunohistochemistry) PMID:15057246; 17 more
- hdac3 (histone deacetylase 3): (Blastula:High, RNA in situ); (Pharyngula:High-pec, RNA in situ); 32 more
- timeless: (Cleavage:4-cell, RNA in situ); (Cleavage:64-cell, RNA in situ); 32 more
- ylpm1: (Cleavage:8-cell, RNA in situ); (Blastula:512-cell, RNA in situ); 32 more
- nup50: (Gastrula:50%-epiboly, RNA in situ); (Gastrula:90%-epiboly, RNA in situ); 32 more
- vat1: (Segmentation:10-13 somites, RNA in situ) PMID:15533823; (Hatching:Long-pec, RNA in situ) PMID:15533823; 4 more
- ndr2: (Blastula:30%-epiboly, RNA in situ) PMID:14499649; (Segmentation:20-25 somites, RNA in situ) PMID:15084459; 8 more
- ubc: (Cleavage:2-cell, RNA in situ); (Pharyngula:Prim-25, RNA in situ); 32 more
- sirt6: (Hatching:Long-pec, RNA in situ); (Pharyngula:High-pec, RNA in situ); 32 more
- orc5: (Pharyngula:High-pec, RNA in situ); (Hatching:Pec-fin, RNA in situ); 32 more
- scaf4b: (Blastula:512-cell, RNA in situ); (Cleavage:64-cell, RNA in situ); 32 more
- rnf145b: (Cleavage:2-cell, RNA in situ); (Segmentation:5-9 somites, RNA in situ); 32 more
- atp1b3a: (Adult, cDNA clone) PMID:11435403; (Adult, RT-PCR) PMID:11435403
- dda1: (Blastula:30%-epiboly, RNA in situ); (Zygote:1-cell, RNA in situ); 32 more
- prss59.1: (Segmentation:14-19 somites, RNA in situ); (Pharyngula:Prim-25, RNA in situ); 5 more
- pfn2b: (Pharyngula:High-pec, RNA in situ); (Hatching:Long-pec, RNA in situ)
- hycc1: (Segmentation:5-9 somites, RNA in situ); (Segmentation:1-4 somites, RNA in situ); 1 more
- xpo4: (Gastrula:Shield, RNA in situ); (Gastrula:50%-epiboly, RNA in situ); 4 more
- chmp1b: (Hatching:Pec-fin, RNA in situ); (Gastrula:50%-epiboly, RNA in situ); 32 more
- rap1b: (Pharyngula:Prim-15, RNA in situ); (Pharyngula:Prim-25, RNA in situ); 2 more
- dclre1b (DNA cross-link repair 1B): (Segmentation:5-9 somites, RNA in situ); (Cleavage:16-cell, RNA in situ); 32 more
- six4a: (Gastrula:75%-epiboly, cDNA clone) PMID:11044620; (Gastrula:50%-epiboly, RNA in situ) PMID:11044620; 7 more
- im:7148882: (Segmentation:5-9 somites, RNA in situ); (Segmentation:10-13 somites, RNA in situ); 1 more
- abhd17c: (Segmentation:14-19 somites, RNA in situ); (Blastula:Oblong, RNA in situ); 32 more
- mafbb: (Larval:Protruding-mouth, RNA in situ) PMID:10072793; (Segmentation:20-25 somites, RNA in situ) PMID:10072793; 9 more
- rtn2a: (Segmentation:10-13 somites, RNA in situ); (Segmentation:26+ somites, RNA in situ); 32 more
- ythdf2: (Segmentation:1-4 somites, RNA in situ); (Gastrula:50%-epiboly, RNA in situ); 32 more
- nt5e: (Segmentation:20-25 somites, RNA in situ); (Segmentation:26+ somites, RNA in situ); 1 more
- mafk: (Adult, RT-PCR) PMID:15207702; (Segmentation:5-9 somites, RT-PCR) PMID:15207702; 4 more
- sox18 (SRY-box transcription factor 18): (Pharyngula:Prim-25, RNA in situ) PMID:18094332
- wars1: (Hatching:Long-pec, RNA in situ); (Gastrula:Bud, RNA in situ); 32 more
- cyp26c1: (Pharyngula:Prim-15, RNA in situ) PMID:24034702; (Gastrula:Bud, RNA in situ) PMID:17164423
- psma4: (Zygote:1-cell, RNA in situ); (Blastula:128-cell, RNA in situ); 32 more
- dlx5a: (Pharyngula:Prim-5, RNA in situ) PMID:11922991
- pdcd10a: (Pharyngula:Prim-5, RNA in situ); (Blastula:128-cell, RNA in situ); 32 more
- dmd: (Pharyngula:Prim-5, RNA in situ) PMID:11287201; (Pharyngula:Prim-5, RT-PCR) PMID:15013756; 9 more
- gad2: (Pharyngula:Prim-5, RNA in situ) PMID:9634146
- bin2b: (Cleavage:32-cell, RNA in situ); (Pharyngula:High-pec, RNA in situ); 32 more
- cmya5 (cardiomyopathy associated 5): (Blastula:High, RNA in situ); (Blastula:30%-epiboly, RNA in situ); 32 more
- poldip2: (Pharyngula:Prim-25, RNA in situ); (Segmentation:10-13 somites, RNA in situ); 32 more
- im:7137928: (Gastrula:90%-epiboly, RNA in situ); (Cleavage:16-cell, RNA in situ); 32 more
- stx8: (Cleavage:64-cell, RNA in situ); (Blastula:Oblong, RNA in situ); 32 more
- atp1a1a.4: (Adult, cDNA clone) PMID:11435403; (Hatching:Long-pec, RNA in situ) PMID:14579377; 8 more
- naa10: (Segmentation:10-13 somites, RNA in situ); (Segmentation:5-9 somites, RNA in situ); 1 more
- ckap5: (Blastula:Dome, RNA in situ); (Blastula:Oblong, RNA in situ); 32 more
- farsb: (Segmentation:5-9 somites, RNA in situ); (Segmentation:1-4 somites, RNA in situ); 1 more
- spty2d1: (Pharyngula:Prim-5, RNA in situ); (Segmentation:26+ somites, RNA in situ); 1 more
- ube2a: (Hatching:Pec-fin, RNA in situ); (Cleavage:64-cell, RNA in situ); 32 more
- si:ch211-197n1.2: (Segmentation:20-25 somites, RNA in situ); (Segmentation:26+ somites, RNA in situ); 1 more
- eaf2: (Pharyngula:Prim-15, RNA in situ); (Blastula:Oblong, RNA in situ); 32 more
- vsx2 (visual system homeobox 2): (Segmentation:14-19 somites, RNA in situ); (Pharyngula:Prim-15, RNA in situ) PMID:11476583
- atp6v0d1 (ATPase H+ transporting V0 subunit d1): (Pharyngula:Prim-5, RNA in situ) PMID:21844891
- cyp19a1a: (Adult, RT-PCR) PMID:11264405; (Adult, northern) PMID:11064158; 1 more
- ptprk: (Gastrula:Germ-ring, RNA in situ); (Gastrula:50%-epiboly, RNA in situ); 4 more
- marchf11: (Blastula:Dome, RNA in situ); (Blastula:256-cell, RNA in situ); 32 more
- ak7b: (Gastrula:Germ-ring, RNA in situ); (Gastrula:Shield, RNA in situ); 4 more
- im:7151349: (Segmentation:14-19 somites, RNA in situ); (Pharyngula:High-pec, RNA in situ); 32 more
- im:7146308 (im:7146308): (Gastrula:90%-epiboly, RNA in situ); (Blastula:Dome, RNA in situ); 32 more
- vamp1a: (Larval:Day 5, RNA in situ)
- xpo6: (Segmentation:10-13 somites, RNA in situ); (Blastula:Sphere, RNA in situ); 32 more
- trappc6bl: (Hatching:Long-pec, RNA in situ); (Blastula:512-cell, RNA in situ); 32 more
- pon3.1: (Segmentation:20-25 somites, RNA in situ); (Zygote:1-cell, RNA in situ); 32 more
- gjb1a: (Adult, RNA in situ) PMID:11069940; (Adult, northern) PMID:11069940; 1 more
- znf414: (Cleavage:4-cell, RNA in situ); (Blastula:Dome, RNA in situ); 32 more
- im:7150872: (Pharyngula:Prim-15, RNA in situ); (Segmentation:10-13 somites, RNA in situ); 32 more
- acp2: (Blastula:256-cell, RNA in situ); (Zygote:1-cell, RNA in situ); 32 more
- prtfdc1b: (Blastula:Sphere, RNA in situ); (Segmentation:14-19 somites, RNA in situ); 32 more
- ccdc28a: (Hatching:Pec-fin, RNA in situ); (Gastrula:90%-epiboly, RNA in situ); 32 more
- im:7144816: (Blastula:Oblong, RNA in situ); (Cleavage:32-cell, RNA in situ); 32 more
- hm13: (Pharyngula:Prim-15, RNA in situ); (Pharyngula:High-pec, RNA in situ); 6 more
- map4k5: (Pharyngula:Prim-25, RNA in situ); (Segmentation:26+ somites, RNA in situ); 32 more
- tmem110l: (Cleavage:32-cell, RNA in situ); (Cleavage:2-cell, RNA in situ); 32 more
- fancl: (Blastula:512-cell, RNA in situ); (Segmentation:20-25 somites, RNA in situ); 32 more
- magoh: (Cleavage:8-cell, RNA in situ) PMID:15567724; (Pharyngula:Prim-5, RNA in situ) PMID:15567724
- prpf8: (Blastula:Dome, RNA in situ); (Segmentation:26+ somites, RNA in situ); 32 more
- veph1: (Adult, RT-PCR) PMID:15388229; (Pharyngula:Prim-5, RNA in situ) PMID:15388229
- gna13b: (Pharyngula:Prim-5, RNA in situ) PMID:15928205; (Hatching:Long-pec, RNA in situ) PMID:15928205
- lmx1bb (LIM homeobox transcription factor 1, beta b): (Larval:Protruding-mouth, RT-PCR) PMID:15533792
- afg1lb: (Hatching:Long-pec, RNA in situ); (Zygote:1-cell, RNA in situ); 32 more
- im:7145046: (Pharyngula:High-pec, RNA in situ); (Cleavage:64-cell, RNA in situ); 32 more
- runx2a: (Larval:Day 5, in situ reporter) PMID:22627283; (Larval:Protruding-mouth, RNA in situ) PMID:15261836; 6 more
- runx1: (Hatching:Long-pec, RNA in situ) PMID:17567667; (Hatching:Long-pec, RNA in situ) PMID:11934867; 16 more
- tacc3: (Gastrula:Shield, RNA in situ); (Gastrula:Bud, RNA in situ); 4 more
- dbx2: (Segmentation:26+ somites, RNA in situ) PMID:10673033; (Gastrula:Bud, RNA in situ) PMID:10673033; 5 more
- runx2b: (Larval:Protruding-mouth, in situ reporter) PMID:22627283; (Segmentation:1-4 somites, RNA in situ) PMID:15261836; 10 more
- pigl: (Segmentation:10-13 somites, RNA in situ); (Segmentation:5-9 somites, RNA in situ); 32 more
- efnb2a: (Segmentation:14-19 somites, cDNA clone) PMID:11397014; (Segmentation:20-25 somites, RNA in situ) PMID:9765210; 20 more
- msh2: (Segmentation:14-19 somites, RNA in situ)
- actr5 (actin related protein 5): (Gastrula:Germ-ring, RNA in situ); (Blastula:High, RNA in situ); 32 more
- naa40: (Cleavage:64-cell, RNA in situ); (Segmentation:1-4 somites, RNA in situ); 32 more
- gbp: (Zygote:1-cell, RT-PCR) PMID:15110047
- si:dkey-71d15.2: (Segmentation:10-13 somites, RNA in situ); (Gastrula:75%-epiboly, RNA in situ); 32 more
- siae: (Segmentation:5-9 somites, RNA in situ); (Blastula:Sphere, RNA in situ); 32 more
- zgc:86598: (Segmentation:10-13 somites, RNA in situ); (Segmentation:1-4 somites, RNA in situ); 32 more
- troap (trophinin associated protein): (Pharyngula:Prim-5, RNA in situ)
- dagla: (Pharyngula:Prim-5, RNA in situ) PMID:18378465
- lama5: (Cleavage:64-cell, RNA in situ) PMID:16321372; (Segmentation:20-25 somites, RNA in situ); 6 more
- mad1l1: (Blastula:30%-epiboly, RNA in situ); (Gastrula:75%-epiboly, RNA in situ); 32 more
- acad8: (Blastula:1k-cell, RNA in situ); (Segmentation:14-19 somites, RNA in situ); 32 more
- dut: (Gastrula:90%-epiboly, RNA in situ); (Gastrula:50%-epiboly, RNA in situ); 4 more
- rps6ka3a: (Gastrula:Shield, RNA in situ); (Segmentation:5-9 somites, RNA in situ); 7 more
- prc1a: (Cleavage:8-cell, RNA in situ); (Cleavage:4-cell, RNA in situ); 1 more
- ikzf1: (Larval:Protruding-mouth, RNA in situ) PMID:15676212; (Segmentation:26+ somites, RNA in situ) PMID:15314655; 1 more
- phf6: (Blastula:30%-epiboly, RNA in situ); (Blastula:256-cell, RNA in situ); 32 more
- tbx16: (Gastrula:75%-epiboly, RNA in situ) PMID:14711879; (Gastrula:75%-epiboly, RNA in situ) PMID:15110047; 10 more
- si:dkeyp-84f3.5: (Segmentation:20-25 somites, RNA in situ); (Gastrula:50%-epiboly, RNA in situ); 32 more
- im:7142701: (Cleavage:8-cell, RNA in situ); (Segmentation:5-9 somites, RNA in situ); 32 more
- trmt11: (Blastula:Dome, RNA in situ); (Blastula:256-cell, RNA in situ); 32 more
- rpl24: (Blastula:Oblong, RNA in situ); (Pharyngula:Prim-5, RNA in situ); 32 more
- actb2 (actin, beta 2): (Pharyngula:Prim-5, RT-PCR) PMID:15196956; (Hatching:Long-pec, RT-PCR) PMID:15196956; 44 more
- hnrnpca: (Gastrula:Bud, RNA in situ); (Blastula:128-cell, RNA in situ); 32 more
- cbx6a (chromobox 6a): (Segmentation:5-9 somites, RNA in situ); (Blastula:Sphere, RNA in situ); 32 more
- cbr1l: (Adult, RT-PCR) PMID:12225761; (Adult, northern) PMID:12225761
- mrps11: (Segmentation:5-9 somites, RNA in situ); (Segmentation:1-4 somites, RNA in situ); 1 more
- sox21a: (Gastrula:Bud, RT-PCR) PMID:15037315; (Cleavage:2-cell, RT-PCR) PMID:15037315; 14 more
- gtf3c6: (Blastula:Dome, RNA in situ); (Segmentation:20-25 somites, RNA in situ); 32 more
- thyn1: (Zygote:1-cell, RNA in situ); (Blastula:Sphere, RNA in situ); 32 more
- zgc:158403: (Blastula:Sphere, RNA in situ); (Segmentation:10-13 somites, RNA in situ); 32 more
- txnrd3: (Gastrula:Shield, RNA in situ); (Pharyngula:Prim-25, RNA in situ); 32 more
- sncb: (Cleavage:2-cell, RNA in situ); (Cleavage:8-cell, RNA in situ); 32 more
- mettl16: (Gastrula:50%-epiboly, RNA in situ); (Segmentation:26+ somites, RNA in situ); 32 more
- tnpo2a: (Blastula:High, RNA in situ); (Gastrula:Shield, RNA in situ); 32 more
- actr2a (actin related protein 2a): (Segmentation:5-9 somites, RNA in situ); (Cleavage:4-cell, RNA in situ); 32 more
- rbp4: (Hatching:Long-pec, RNA in situ); (Pharyngula:High-pec, RNA in situ)
- lnpka (lunapark, ER junction formation factor a): (Gastrula:Bud, RNA in situ); (Segmentation:20-25 somites, RNA in situ); 32 more
- lrmda: (Pharyngula:Prim-25, RNA in situ); (Pharyngula:Prim-15, RNA in situ)
- id:ibd2908: (Gastrula:Bud, RNA in situ)
- polr2c: (Segmentation:26+ somites, RNA in situ); (Blastula:256-cell, RNA in situ); 32 more
- im:5412798: (Cleavage:32-cell, RNA in situ); (Segmentation:20-25 somites, RNA in situ); 32 more
- actr8: (Segmentation:20-25 somites, RNA in situ); (Pharyngula:High-pec, RNA in situ); 32 more
- ssrp1a: (Blastula:512-cell, RNA in situ); (Blastula:High, RNA in situ); 32 more
- styxl1: (Gastrula:Germ-ring, RNA in situ); (Segmentation:14-19 somites, RNA in situ); 32 more
- prox1a: (Hatching:Long-pec, RNA in situ) PMID:12645931; (Hatching:Long-pec, RNA in situ) PMID:16322560; 4 more
- id:ibd5024: (Segmentation:14-19 somites, RNA in situ)
- pcdh1a10: (Blastula:Oblong, immunohistochemistry) PMID:18602383; (Cleavage:4-cell, immunohistochemistry) PMID:18602383; 42 more
- larp7: (Gastrula:Bud, RNA in situ); (Pharyngula:Prim-25, RNA in situ); 32 more
- sidt2: (Pharyngula:High-pec, RNA in situ); (Hatching:Long-pec, RNA in situ)
- slc25a20: (Gastrula:50%-epiboly, RNA in situ); (Gastrula:75%-epiboly, RNA in situ); 32 more
- slc6a22.1: (Zygote:1-cell, RNA in situ); (Hatching:Pec-fin, RNA in situ); 32 more
- rce1a: (Blastula:Sphere, RNA in situ); (Pharyngula:High-pec, RNA in situ); 32 more
- ubfd1: (Gastrula:90%-epiboly, RNA in situ); (Cleavage:2-cell, RNA in situ); 32 more
- bzw1a: (Blastula:1k-cell, RNA in situ); (Cleavage:16-cell, RNA in situ); 32 more
- im:7136021 (im:7136021): (Segmentation:1-4 somites, RNA in situ); (Blastula:128-cell, RNA in situ); 32 more
- aifm2: (Gastrula:Bud, RNA in situ); (Gastrula:50%-epiboly, RNA in situ); 32 more
- psmb3: (Cleavage:32-cell, RNA in situ); (Segmentation:1-4 somites, RNA in situ); 32 more
- rel (REL proto-oncogene, NF-kB subunit): (Pharyngula:High-pec, northern) PMID:15169890; (Larval:Day 4, northern) PMID:15169890; 14 more
- robo2: (Larval:Day 5, RT-PCR) PMID:16625395; (Larval:Protruding-mouth, RNA in situ) PMID:11313496; 30 more
- hnrnpdl: (Blastula:Dome, RNA in situ); (Blastula:512-cell, RNA in situ); 32 more
- cyp26b1: (Segmentation:14-19 somites, RNA in situ) PMID:15661642; (Segmentation:20-25 somites, RNA in situ) PMID:15661642; 6 more
- epha4b: (Pharyngula:Prim-5, RNA in situ) PMID:14699580; (Pharyngula:Prim-5, RNA in situ) PMID:14579372; 2 more
- sfrp2: (Larval:Day 5, RNA in situ)
- bcl2l1: (Pharyngula:Prim-15, RNA in situ); (Blastula:512-cell, RNA in situ); 32 more
- col1a1a: (Larval:Protruding-mouth, RNA in situ) PMID:14623232; (Juvenile:Days 30-44, RNA in situ) PMID:14623232; 1 more
- ptprn2: (Segmentation:1-4 somites, RNA in situ) PMID:11206415; (Gastrula:Shield, RNA in situ) PMID:11206415; 5 more
- im:6891751: (Pharyngula:Prim-15, RNA in situ); (Segmentation:10-13 somites, RNA in situ); 8 more
- nudt1: (Gastrula:Germ-ring, RNA in situ); (Cleavage:16-cell, RNA in situ); 32 more
- atp6v1b2b: (Blastula:128-cell, RT-PCR) PMID:15188441; (Blastula:Sphere, RT-PCR) PMID:15188441; 13 more
- cdc34a: (Pharyngula:Prim-25, RNA in situ); (Blastula:128-cell, RNA in situ); 32 more
- zeb1b: (Gastrula:Shield, northern) PMID:11087624; (Hatching:Long-pec, northern) PMID:11087624; 9 more
- klhl18 (kelch like family member 18): (Gastrula:90%-epiboly, RNA in situ); (Pharyngula:Prim-25, RNA in situ); 32 more
- ippk: (Segmentation:14-19 somites, RNA in situ); (Gastrula:Shield, RNA in situ); 32 more
- im:6912011: (Blastula:High, RNA in situ); (Zygote:1-cell, RNA in situ); 32 more
- esrrb: (Pharyngula:Prim-5, RNA in situ) PMID:15088146; (Pharyngula:Prim-25, RNA in situ) PMID:15088146
- rhogc: (Gastrula:Germ-ring, RNA in situ); (Segmentation:5-9 somites, RNA in situ); 32 more
- mrpl9: (Pharyngula:Prim-25, RNA in situ); (Gastrula:50%-epiboly, RNA in situ); 32 more
- cyt1: (Juvenile:Days 45-89, northern) PMID:15543604; (Larval:Days 21-29, northern) PMID:15543604; 52 more
- rrp15: (Blastula:Oblong, RNA in situ); (Gastrula:90%-epiboly, RNA in situ); 32 more
- sde2: (Pharyngula:Prim-5, RNA in situ); (Zygote:1-cell, RNA in situ); 32 more
- rbp3: (Larval:Protruding-mouth, RT-PCR) PMID:16938888; (Larval:Protruding-mouth, RNA in situ) PMID:15081370
- gmfb: (Blastula:Oblong, RNA in situ); (Blastula:256-cell, RNA in situ); 32 more
- im:7136977: (Cleavage:32-cell, RNA in situ); (Segmentation:20-25 somites, RNA in situ); 32 more
- sox32: (Gastrula:90%-epiboly, RNA in situ) PMID:14522874; (Gastrula:Bud, RNA in situ) PMID:14723850; 7 more
- myh6: (Pharyngula:Prim-25, RNA in situ) PMID:15175246; (Pharyngula:Prim-5, RNA in situ) PMID:14573521; 3 more
- tax1bp3: (Blastula:256-cell, RNA in situ); (Gastrula:Germ-ring, RNA in situ); 32 more
- cyba (cytochrome b-245 alpha chain): (Gastrula:Germ-ring, RNA in situ); (Segmentation:1-4 somites, RNA in situ); 32 more
- rpl18: (Blastula:512-cell, RNA in situ); (Hatching:Pec-fin, RNA in situ); 32 more

Identifier: ZFA:0001093
Parent terms: is a independent continuant; is a zebrafish anatomical entity
